Organism: Gallus gallus
Source: Gene Ontology annotations
Aspect: biological process
Evidence codes: IEA electronic annotation

Genes annotated directly (1):
- PRKCA (protein kinase C alpha): involved in, IEA

GO term: positive regulation of angiotensin-activated signaling pathway
Any process that activates or increases the frequency, rate or extent of the angiotensin-activated signaling pathway.
Identifier: GO:0110063
Parent terms: is a positive regulation of G protein-coupled receptor signaling pathway; is a regulation of angiotensin-activated signaling pathway
Regulates: positively regulates angiotensin-activated signaling pathway
